Organism: Homo sapiens
Source: Harmonizome dataset GeneRIF Biological Term Annotations
Set type: biological term
Association: gene-biological term associations from literature-supported statements describing functions of genes
Measurement: association by literature curation

Genes (27):
- ACHE (acetylcholinesterase (Yt blood group))
- BRCA1 (BRCA1 DNA repair associated)
- BRCA2 (BRCA2 DNA repair associated)
- CD209 (CD209 molecule)
- CEACAM6 (CEA cell adhesion molecule 6)
- CTSB (cathepsin B)
- CYP1A1 (cytochrome P450 family 1 subfamily A member 1)
- ERBB4 (erb-b2 receptor tyrosine kinase 4)
- F2 (coagulation factor II, thrombin)
- F5 (coagulation factor V)
- FATE1 (fetal and adult testis expressed 1)
- GNRHR (gonadotropin releasing hormone receptor)
- GSTM1 (glutathione S-transferase mu 1)
- GSTT1 (glutathione S-transferase theta 1)
- HLA-B (major histocompatibility complex, class I, B)
- HLA-DPB1 (major histocompatibility complex, class II, DP beta 1)
- HLA-DQB1 (major histocompatibility complex, class II, DQ beta 1)
- KHDRBS1 (KH RNA binding domain containing, signal transduction associated 1)
- MDM2 (MDM2 proto-oncogene)
- NPPB (natriuretic peptide B)
- NSMF (NMDA receptor synaptonuclear signaling and neuronal migration factor)
- P2RX7 (purinergic receptor P2X 7)
- RAD51 (RAD51 recombinase)
- REG1A (regenerating family member 1 alpha)
- SPINK1 (serine peptidase inhibitor Kazal type 1)
- TM4SF1 (transmembrane 4 L six family member 1)
- TP53 (tumor protein p53)

Gene set: singly
